Organism: Homo sapiens
Source: DSigDB
Evidence: ChEMBL activity

Targets (1):
- EGFR (epidermal growth factor receptor)

Compound: Ibrutinib
